# MAP2K5 (mitogen-activated protein kinase kinase 5)

Organism: Homo sapiens
Source: KEA3, PIPs library
Content: binding partners predicted by PIPs

Interacting proteins (16):
PSMA2, CRKL, HCK, VEGFD, PSMA3, PSMA5, KDR, PARD6A, FRS3, NCK1, WAS, PSMA4, FYN, WASL, PSMA6, MAP2K2
